# ABL2

Organism: Homo sapiens
Source: miEAA, NPInter precursor

microRNAs (2):
hsa-mir-320a, hsa-mir-421
